ABCG1 (Homo sapiens): relations recorded in MSigDB transcription factor motif sets

ABCG1 has its expression controlled by ETS1; NR1H3 [PMID 9034316, 10639163, 11072082, 11162488, 11500512, 15210959 and 9 more]; RXRB [PMID 9034316, 10639163, 11072082, 11162488, 11500512, 15210959 and 9 more].